Gene set: bmper
Organism: Homo sapiens
Source: Harmonizome dataset GeneRIF Biological Term Annotations
Set type: biological term
Association: gene-biological term associations from literature-supported statements describing functions of genes
Measurement: association by literature curation
BMP binding endothelial regulator. This gene encodes a secreted protein that interacts with, and inhibits bone morphogenetic protein (BMP) function. It has been shown to inhibit BMP2- and BMP4-dependent osteoblast differentiation and BMP-dependent differentiation of the chondrogenic cells. Mutations in this gene are associated with a lethal skeletal disorder, diaphanospondylodysostosis. [provided by RefSeq, Dec 2011] (NCBI Entrez Gene Database, 168667)

Genes (3):
TWSG1, BMPER, BMP4
